Sotos syndrome
Homo sapiens, Rat Genome Database disease ontology annotations

A syndrome that occurs rarely and is characterized by excessive physical growth during the first 2 to 3 years of life and that has material basis in heterozygous mutation in the NSD1 gene or deletion in the chromosome region 5q35 that includes the NSD1 gene.

Identifier: DOID:0112103
Synonyms: cerebral gigantism; cerebral gigantisms; chromosome 5q35 deletion syndrome; NSD1-RELATED CONDITION; NSD1-RELATED DISORDERS; Soto's syndrome
Parent terms: is a autosomal dominant disease; is a chromosomal disease; is a syndrome; is a Multiple Abnormalities
Evidence codes: EXP inferred from experiment; IAGP association of genotype and phenotype

Genes annotated directly (1):
- NSD1 (nuclear receptor binding SET domain protein 1): IAGP from ClinVar; IAGP from OMIM; IAGP from ClinVar PMID:11896389; 31 more
